Organism: Drosophila melanogaster
Source: Alliance of Genome Resources curated wild-type expression

Genes expressed here (2):
- Appl (beta amyloid protein precursor-like): (larval stage, immunohistochemistry) PMID:8764652
- Burs (Bursicon): (third instar larval stage, in situ reporter) PMID:19118171; (third instar larval stage, immunohistochemistry) PMID:19118171

Further genes annotated to more specific terms (121):
- 18w (18 wheeler)
- Act57B (Actin 57B)
- AdoR (Adenosine receptor)
- al (aristaless)
- alphaTub84B (alpha-Tubulin at 84B)
- Antp (Antennapedia)
- aos (argos)
- ap (apterous)
- ara (araucan)
- Art4 (Arginine methyltransferase 4)
- bab1 (bric a brac 1)
- bbg (big bang)
- betaTub60D (beta-Tubulin at 60D)
- bi (bifid)
- caup (caupolican)
- Cdk1 (Cyclin-dependent kinase 1)
- CG31776 (uncharacterized protein)
- ci (cubitus interruptus)
- cnc (cap-n-collar)
- Cpr47Ee (Cuticular protein 47Ee)
- ct (cut)
- Cyp310a1 (Cytochrome P450 310a1)
- Cyp6a17 (Cytochrome P450 6a17)
- da (daughterless)
- dac (dachshund)
- dally (division abnormally delayed)
- disco (disconnected)
- disco-r (disco-related)
- dpp (decapentaplegic)
- Drak (Death-associated protein kinase related)
- ds (dachsous)
- dsx (doublesex)
- E(spl)m6-BFM (Enhancer of split m6, Bearded family member)
- EcR (Ecdysone receptor)
- Egfr (Epidermal growth factor receptor)
- eIF4A (eukaryotic translation initiation factor 4A)
- en (engrailed)
- esg (escargot)
- eve (even skipped)
- ex (expanded)
- fj (four-jointed)
- fl(2)d (female lethal d)
- futsch (futsch)
- fz (frizzled)
- gcm (glial cells missing)
- Gdh (Glutamate dehydrogenase)
- Gp150 (Gp150)
- grn (grain)
- heca (headcase)
- hh (hedgehog)
- how (held out wings)
- kek1 (kekkon 1)
- kek5 (kekkon 5)
- kn (knot)
- Kr (Kruppel)
- lms (lateral muscles scarcer)
- Met (Methoprene-tolerant)
- mir-ban (bantam)
- mirr (mirror)
- mthl10 (methuselah-like 10)
- nau (nautilus)
- Nckx30C (Nckx30C)
- Nos (Nitric oxide synthase)
- Notum (notum)
- nub (nubbin)
- O-fut1 (O-fucosyltransferase 1)
- Optix (optix)
- ORMDL (Orosomucoid 1-like)
- p130CAS (p130CAS)
- pdm2 (POU domain protein 2)
- pdm3 (pou domain motif 3)
- peg (pegasus)
- Pgant1 (Polypeptide N-Acetylgalactosaminyltransferase 1)
- Pgant3 (Polypeptide N-Acetylgalactosaminyltransferase 3)
- Pgant35A (Polypeptide N-acetylgalactosaminyltransferase 35A)
- Pgant4 (Polypeptide N-Acetylgalactosaminyltransferase 4)
- Pgant5 (Polypeptide N-Acetylgalactosaminyltransferase 5)
- Pgant6 (Polypeptide N-Acetylgalactosaminyltransferase 6)
- Pgant7 (Polypeptide N-Acetylgalactosaminyltransferase 7)
- Pgant9 (Polypeptide N-Acetylgalactosaminyltransferase 9)
- ph-d (polyhomeotic distal)
- ph-p (polyhomeotic proximal)
- phtm (phantom)
- pnr (pannier)
- Poxn (Pox neuro)
- PRAS40 (Proline-rich Akt substrate 40 kDa)
- pros (prospero)
- ptc (patched)
- Ptx1 (Ptx1)
- Pu (Punch)
- puc (puckered)
- Rbfox1 (RNA-binding Fox protein 1)
- rho (rhomboid)
- Rm62 (Rm62)
- rn (rotund)
- RYBP (Ring and YY1 Binding Protein)
- Sans (Scaffold protein containing ankyrin repeats and SAM domain)
- sbb (scribbler)
- sd (scalloped)
- Sema2a (Semaphorin 2a)
- Ser (Serrate)
- sna (snail)
- Sox15 (Sox box protein 15)
- ss (spineless)
- sty (sprouty)
- Tap42 (Two A-associated protein of 42kDa)
- tau (tau)
- Ten-m (Tenascin major)
- Tep4 (Thioester-containing protein 4)
- tey (teyrha-meyrha)
- Tg (Transglutaminase)
- tkv (thickveins)
- trol (terribly reduced optic lobes)
- trx (trithorax)
- Ubx (Ultrabithorax)
- Ugt36A1 (UDP-glycosyltransferase family 36 member A1)
- upd1 (unpaired 1)
- upd3 (unpaired 3)
- vg (vestigial)
- vn (vein)
- wg (wingless)

Structure: larval metathoracic segment
Any metathoracic segment of the larva.
Identifier: FBbt:00001745
Parent terms: is a metathoracic segment; is a larval thoracic segment
Child terms with annotated genes: haltere disc (97); metathoracic leg disc (14); larval metathoracic sensillum (1); metathoracic dorsal triscolopidial chordotonal organ dch3 (2); adepithelial cell of haltere disc (2); larval metathoracic lateral sensory cluster (1); hypodermal muscle of metathorax (9); posterior signaling center of lymph gland primary lobe (7); larval metathoracic neuromere (2)
